# MYO5A

Organism: Homo sapiens
Source: Enrichr library huMAP
Set type: proteins that physically interact with the named protein or belong to its complex
Resource: http://proteincomplexes.org/

Genes (10):
- ABLIM1 (actin binding LIM protein 1)
- COBL (cordon-bleu WH2 repeat protein)
- CORO1C (coronin 1C)
- LIMA1 (LIM domain and actin binding 1)
- LIMCH1 (LIM and calponin homology domains 1)
- MYH9 (myosin heavy chain 9)
- MYO5B (myosin VB)
- MYO5C (myosin VC)
- NEXN (nexilin F-actin binding protein)
- SPTBN1 (spectrin beta, non-erythrocytic 1)
